stress resistance: increased
Saccharomyces cerevisiae S288C, Saccharomyces Genome Database phenotype annotations

The level of resistance to stress conditions.

Child terms with annotated genes: stress resistance: increased (zinc dichloride) (510); stress resistance: increased (L-canavanine) (1); stress resistance: increased ((S)-lactic acid) (1); stress resistance: increased (ethanol) (1)
Further genes annotated only to more specific terms: 510

Genes whose perturbation gives this phenotype (56):
- RTC4 (Rtc4p): null, systematic mutation set, visible light (400-700nm), resistant to visible light induced stress PMID:33198745
- YVC1 (Yvc1p): null, systematic mutation set, visible light (400-700nm), resistant to visible light induced stress PMID:33198745
- SUM1 (Sum1p): null, systematic mutation set, visible light (400-700nm), resistant to visible light induced stress PMID:33198745
- TRM732 (tRNA methylation protein TRM732): null, systematic mutation set, visible light (400-700nm), resistant to visible light induced stress PMID:33198745
- IDH1 (isocitrate dehydrogenase (NAD(+)) IDH1): null, systematic mutation set, visible light (400-700nm), resistant to visible light induced stress PMID:33198745
- PMT7 (putative dolichyl-phosphate-mannose--protein mannosyltransferase): null, systematic mutation set, visible light (400-700nm), resistant to visible light induced stress PMID:33198745
- YNL319W: null, systematic mutation set, visible light (400-700nm), resistant to visible light induced stress PMID:33198745
- CCC2 (Cu(2+)-transporting P-type ATPase CCC2): null, systematic mutation set, visible light (400-700nm), resistant to visible light induced stress PMID:33198745
- URA10 (orotate phosphoribosyltransferase URA10): null, systematic mutation set, visible light (400-700nm), resistant to visible light induced stress PMID:33198745
- MCM21 (Mcm21p): null, systematic mutation set, visible light (400-700nm), resistant to visible light induced stress PMID:33198745
- BCS1 (bifunctional AAA family ATPase chaperone/translocase BCS1): null, systematic mutation set, visible light (400-700nm), resistant to visible light induced stress PMID:33198745
- CRD1 (cardiolipin synthase): null, systematic mutation set, visible light (400-700nm), resistant to visible light induced stress PMID:33198745
- BER1 (Ber1p): null, systematic mutation set, visible light (400-700nm), resistant to visible light induced stress PMID:33198745
- KGD2 (dihydrolipoyl transsuccinylase): null, systematic mutation set, visible light (400-700nm), resistant to visible light induced stress PMID:33198745
- MSN5 (karyopherin MSN5): null, classical genetics, visible light (400-700nm), resistant to visible light induced stress PMID:33198745
- RNH202 (Rnh202p): null, systematic mutation set, visible light (400-700nm), resistant to visible light induced stress PMID:33198745
- PTC5 (type 2C protein phosphatase PTC5): null, systematic mutation set, visible light (400-700nm), resistant to visible light induced stress PMID:33198745
- TLG2 (t-SNARE syntaxin TLG2): null, systematic mutation set, visible light (400-700nm), resistant to visible light induced stress PMID:33198745
- SHY1 (cytochrome oxidase assembly protein SHY1): null, systematic mutation set, visible light (400-700nm), resistant to visible light induced stress PMID:33198745
- PFU1 (Pfu1p): null, systematic mutation set, visible light (400-700nm), resistant to visible light induced stress PMID:33198745
- LEO1 (Paf1-complex subunit LEO1): null, systematic mutation set, visible light (400-700nm), resistant to visible light induced stress PMID:33198745
- HST4 (NAD-dependent histone deacetylase HST4): null, systematic mutation set, visible light (400-700nm), resistant to visible light induced stress PMID:33198745
- IAT4 (Iat4p): null, systematic mutation set, visible light (400-700nm), resistant to visible light induced stress PMID:33198745
- IRC3 (double-stranded DNA-dependent ATPase): null, systematic mutation set, visible light (400-700nm), resistant to visible light induced stress PMID:33198745
- RTC6 (mitochondrial 54S ribosomal protein bL36m RTC6): null, systematic mutation set, visible light (400-700nm), resistant to visible light induced stress PMID:33198745
- PTH4 (Pth4p): null, systematic mutation set, visible light (400-700nm), resistant to visible light induced stress PMID:33198745
- KTR1 (alpha-1,2-mannosyltransferase KTR1): null, systematic mutation set, visible light (400-700nm), resistant to visible light induced stress PMID:33198745
- MET8 (bifunctional precorrin-2 dehydrogenase/sirohydrochlorin ferrochelatase MET8): null, systematic mutation set, visible light (400-700nm), resistant to visible light induced stress PMID:33198745
- YMR245W: null, systematic mutation set, visible light (400-700nm), resistant to visible light induced stress PMID:33198745
- COX7 (cytochrome c oxidase subunit VII): null, systematic mutation set, visible light (400-700nm), resistant to visible light induced stress PMID:33198745
- CDC26 (anaphase promoting complex subunit CDC26): null, systematic mutation set, visible light (400-700nm), resistant to visible light induced stress PMID:33198745
- YBL036C (pyridoxal phosphate homeostasis protein): null, systematic mutation set, visible light (400-700nm), resistant to visible light induced stress PMID:33198745
- OST3 (dolichyl-diphosphooligosaccharide--protein glycotransferase OST3): null, systematic mutation set, visible light (400-700nm), resistant to visible light induced stress PMID:33198745
- UBC13 (E2 ubiquitin-conjugating protein UBC13): null, systematic mutation set, visible light (400-700nm), resistant to visible light induced stress PMID:33198745
- COX10 (protoheme IX farnesyltransferase): null, systematic mutation set, visible light (400-700nm), resistant to visible light induced stress PMID:33198745
- HEM25 (Hem25p): null, systematic mutation set, visible light (400-700nm), resistant to visible light induced stress PMID:33198745
- ATP23 (putative metalloprotease): null, systematic mutation set, visible light (400-700nm), resistant to visible light induced stress PMID:33198745
- PDE2 (3',5'-cyclic-nucleotide phosphodiesterase PDE2): overexpression, classical genetics, visible light (400-700nm), resistant to visible light induced stress PMID:33198745
- BOR1 (Bor1p): null, systematic mutation set, visible light (400-700nm), resistant to visible light induced stress PMID:33198745
- POX1 (acyl-CoA oxidase): overexpression, classical genetics, visible light (400-700nm), somewhat resistant to visible light induced stress PMID:33198745
- CSF1 (Csf1p): null, systematic mutation set, visible light (400-700nm), resistant to visible light induced stress PMID:33198745
- HST1 (histone deacetylase HST1): null, systematic mutation set, visible light (400-700nm), resistant to visible light induced stress PMID:33198745
- GSP2 (Ran GTPase GSP2): null, systematic mutation set, visible light (400-700nm), resistant to visible light induced stress PMID:33198745
- CBP3 (Cbp3p): null, systematic mutation set, visible light (400-700nm), resistant to visible light induced stress PMID:33198745
- PEX3 (Pex3p): null, systematic mutation set, visible light (400-700nm), resistant to visible light induced stress PMID:33198745
- ADR1 (DNA-binding transcription factor ADR1): null, systematic mutation set, visible light (400-700nm), resistant to visible light induced stress PMID:33198745
- YOR072W (uncharacterized protein): null, systematic mutation set, visible light (400-700nm), resistant to visible light induced stress PMID:33198745
- ATP4 (F1F0 ATP synthase subunit 4): null, systematic mutation set, visible light (400-700nm), resistant to visible light induced stress PMID:33198745
- RKM4 (ribosomal lysine N-methyltransferase): null, systematic mutation set, visible light (400-700nm), resistant to visible light induced stress PMID:33198745
- HIM1 (Him1p): null, systematic mutation set, visible light (400-700nm), resistant to visible light induced stress PMID:33198745
- YCR090C (uncharacterized protein): null, systematic mutation set, visible light (400-700nm), resistant to visible light induced stress PMID:33198745
- IPK1 (inositol pentakisphosphate 2-kinase): null, systematic mutation set, visible light (400-700nm), resistant to visible light induced stress PMID:33198745
- POS5 (NADH kinase): null, systematic mutation set, visible light (400-700nm), resistant to visible light induced stress PMID:33198745
- HNT2 (bis(5'-adenosyl)-triphosphatase): null, systematic mutation set, visible light (400-700nm), resistant to visible light induced stress PMID:33198745
- ELG1 (Elg1p): null, systematic mutation set, visible light (400-700nm), resistant to visible light induced stress PMID:33198745
- ZWF1 (glucose-6-phosphate dehydrogenase): null, classical genetics, synthetic dextrose (SD) | NOC9 (500μM), increased viability relative to wt under nitrosative stress conditions after treatment with NO donor PMID:33648021
